Organism: Homo sapiens
Source: PathWhiz, Enrichment Map gene sets

Genes (13):
- SLC5A1 (solute carrier family 5 member 1)
- ATP1A3 (ATPase Na+/K+ transporting subunit alpha 3)
- SLC2A2 (solute carrier family 2 member 2)
- ATP1B4 (ATPase Na+/K+ transporting family member beta 4)
- ATP1B1 (ATPase Na+/K+ transporting subunit beta 1)
- ATP1B2 (ATPase Na+/K+ transporting subunit beta 2)
- GCK (glucokinase)
- TREH (trehalase)
- ATP1A1 (ATPase Na+/K+ transporting subunit alpha 1)
- FXYD2 (FXYD domain containing ion transport regulator 2)
- ATP1A4 (ATPase Na+/K+ transporting subunit alpha 4)
- ATP1A2 (ATPase Na+/K+ transporting subunit alpha 2)
- ATP1B3 (ATPase Na+/K+ transporting subunit beta 3)

Pathway: Trehalose Degradation
Identifier: PW000169
